Organism: Homo sapiens
Source: Harmonizome dataset DisGeNET Gene-Disease Associations
Set type: disease
Association: gene-disease associations curated from genetic association studies
Measurement: genetic association by data aggregation from genome-wide association and other genetic association studies

Genes (11):
CALR, CCL20, CCL4, CCL4L1, CCL4L2, CRP, CXCL8, HSPD1, IFNG, IL10, NTN1

Gene set: Human Granulocytic Anaplasmosis
An ehrlichiosis that results_in infection located_in granular leukocyte, has_material_basis_in Anaplasma phagocytophilum, which is transmitted_by lone start tick (Amblyomma americanum ). The infection has_symptom headache, has_symptom muscle aches, has_symptom fatigue, has_symptom fever and has_symptom rash. (Human Disease Ontology, DOID_0050025)
Link: https://www.disgenet.org/browser/0/1/0/C4476477
